Organism: Macaca mulatta
Source: Gene Ontology annotations
Aspect: molecular function
Evidence codes: IEA electronic annotation

Genes annotated directly: enables, IEA (4):
DUSP10 DUSP16 MAPK14 PRMT1

GO term: mitogen-activated protein kinase p38 binding
Binding to mitogen-activated protein kinase p38, an enzyme that catalyzes the transfer of phosphate from ATP to hydroxyl side chains on proteins in response to mitogen activation.
Identifier: GO:0048273
Synonyms: MAPK p38 binding
Parent terms: is a mitogen-activated protein kinase binding
